# Absent toenail

Organism: Homo sapiens
Source: Human Phenotype Ontology gene annotations

Congenital absence of the toenail.

Genes with this phenotype in their diseases (18):
- APC (APC regulator of Wnt signaling pathway): Cenani-Lenz syndrome (ORPHA:3258, frequent)
- ATP6V1B2 (ATPase H+ transporting V1 subunit B2): autosomal dominant deafness - onychodystrophy syndrome (OMIM:124480, 1/1); Autosomal dominant deafness-onychodystrophy syndrome (ORPHA:79499, frequent)
- BCR (BCR activator of RhoGEF and GTPase): Distal 22q11.2 microdeletion syndrome (ORPHA:261330, frequent)
- COL7A1 (collagen type VII alpha 1 chain): Autosomal dominant generalized dystrophic epidermolysis bullosa (ORPHA:231568, occasional); Localized dystrophic epidermolysis bullosa, nails only (ORPHA:158676, occasional); Autosomal recessive generalized dystrophic epidermolysis bullosa, intermediate form (ORPHA:89842, occasional)
- CRKL (CRK like proto-oncogene, adaptor protein): Distal 22q11.2 microdeletion syndrome (ORPHA:261330, frequent)
- DSP (desmoplakin): Lethal acantholytic erosive disorder (ORPHA:158687, frequent)
- ERI1 (exoribonuclease 1): Hoxha-Aliu syndrome (OMIM:620662, 1/4)
- GPC4 (glypican 4): Keipert syndrome (OMIM:301026, 1/10)
- JUP (junction plakoglobin): Lethal acantholytic erosive disorder (ORPHA:158687, frequent)
- KCNH1 (potassium voltage-gated channel subfamily H member 1): Temple-Baraitser syndrome (ORPHA:420561, occasional)
- KCNN3 (potassium calcium-activated channel subfamily N member 3): Zimmermann-Laband syndrome 3 (OMIM:618658, 1/3)
- KRT14 (keratin 14): Autosomal recessive generalized epidermolysis bullosa simplex (ORPHA:89838, occasional)
- KRT5 (keratin 5): Autosomal recessive generalized epidermolysis bullosa simplex (ORPHA:89838, occasional)
- LRP4 (LDL receptor related protein 4): Cenani-Lenz syndrome (ORPHA:3258, frequent)
- MAPK1 (mitogen-activated protein kinase 1): Distal 22q11.2 microdeletion syndrome (ORPHA:261330, frequent)
- NOTCH1 (notch receptor 1): Adams-Oliver syndrome 5 (OMIM:616028, 2/6)
- PORCN (porcupine O-acyltransferase): focal dermal hypoplasia (OMIM:305600)
- WNT7A (Wnt family member 7A): Fuhrmann syndrome (OMIM:228930)

Genes in whose patients this phenotype was looked for and not seen (1):
- ERI1 : spondyloepimetaphyseal dysplasia, Guo-Campeau type (OMIM:620663, 0/5)

Further genes annotated to more specific terms (2):
ARID1A PIGF

Identifier: HP:0001802
Parent terms: is a Anonychia; is a Aplastic/hypoplastic toenail
Child terms with annotated genes: Absent nail of hallux (1); Absent fifth toenail (2)
